# type 1 diabetes mellitus

Organism: Homo sapiens
Source: Harmonizome dataset DISEASES Experimental Gene-Disease Association Evidence Scores
Set type: disease
Association: gene-disease associations by integrating evidence from experimental studies
Measurement: genetic association by data aggregation from genome-wide association and other genetic association studies

A diabetes mellitus that results from the body's failure to produce insulin and has_material_basis_in autoimmune destruction of insulin-producing beta cells of the pancreas. (Human Disease Ontology, DOID_9744)

Genes (144):
- HLA-DQA2 (major histocompatibility complex, class II, DQ alpha 2)
- HLA-DRB1 (major histocompatibility complex, class II, DR beta 1)
- HLA-DQA1 (major histocompatibility complex, class II, DQ alpha 1)
- ASCL2 (achaete-scute family bHLH transcription factor 2)
- RSBN1 (round spermatid basic protein 1)
- IL2RA (interleukin 2 receptor subunit alpha)
- SH2B3 (SH2B adaptor protein 3)
- RNLS (renalase, FAD dependent amine oxidase)
- MICA (MHC class I polypeptide-related sequence A)
- NOTCH4 (notch receptor 4)
- PRRC2A (proline rich coiled-coil 2A)
- LY6G6C (lymphocyte antigen 6 family member G6C)
- MPIG6B (megakaryocyte and platelet inhibitory receptor G6b)
- BAG6 (BAG cochaperone 6)
- GPANK1 (G-patch domain and ankyrin repeats 1)
- VWA7 (von Willebrand factor A domain containing 7)
- NEU1 (neuraminidase 1)
- HLA-C (major histocompatibility complex, class I, C)
- ERBB3 (erb-b2 receptor tyrosine kinase 3)
- TNXB (tenascin XB)
- ATF6B (activating transcription factor 6 beta)
- HLA-DOB (major histocompatibility complex, class II, DO beta)
- IKZF4 (IKAROS family zinc finger 4)
- HSPA1L (heat shock protein family A (Hsp70) member 1 like)
- PSMB9 (proteasome 20S subunit beta 9)
- WHR1 (winged helix repair factor 1)
- RNF5 (ring finger protein 5)
- MICB (MHC class I polypeptide-related sequence B)
- SLC44A4 (solute carrier family 44 member 4)
- APOM (apolipoprotein M)
- SKIC2 (SKI2 subunit of superkiller complex)
- DDX39B (DExD-box helicase 39B)
- C6orf47 (chromosome 6 open reading frame 47)
- HLA-B (major histocompatibility complex, class I, B)
- MUCL3 (mucin like 3)
- CFB (complement factor B)
- EHMT2 (euchromatic histone lysine methyltransferase 2)
- C6orf15 (chromosome 6 open reading frame 15)
- CLEC16A (C-type lectin domain containing 16A)
- NAA25 (N-alpha-acetyltransferase 25, NatB auxiliary subunit)
- HORMAD2 (HORMA domain containing 2)
- MTMR3 (myotubularin related protein 3)
- CTLA4 (cytotoxic T-lymphocyte associated protein 4)
- CTRB1 (chymotrypsinogen B1)
- CTSH (cathepsin H)
- PTPN2 (protein tyrosine phosphatase non-receptor type 2)
- SNHG32 (small nucleolar RNA host gene 32)
- RPP21 (ribonuclease P subunit p21)
- RBM17 (RNA binding motif protein 17)
- ABHD16A (abhydrolase domain containing 16A, phospholipase)
- LTA (lymphotoxin alpha)
- NFKBIL1 (NFKB inhibitor like 1)
- MUC21 (mucin 21, cell surface associated)
- CENPW (centromere protein W)
- TUBB (tubulin beta class I)
- AGPAT1 (1-acylglycerol-3-phosphate O-acyltransferase 1)
- BLTP1 (bridge-like lipid transfer protein family member 1)
- GSDMB (gasdermin B)
- PPP1R11 (protein phosphatase 1 regulatory inhibitor subunit 11)
- LSM2 (LSM2 homolog, U6 small nuclear RNA and mRNA degradation associated)
- PTPN22 (protein tyrosine phosphatase non-receptor type 22)
- BRD2 (bromodomain containing 2)
- IER3 (immediate early response 3)
- NCR3 (natural cytotoxicity triggering receptor 3)
- ABCF1 (ATP binding cassette subfamily F member 1)
- FCRL3 (Fc receptor like 3)
- TRIM26 (tripartite motif containing 26)
- SIRPG (signal regulatory protein gamma)
- PRRT1 (proline rich transmembrane protein 1)
- CD69 (CD69 molecule)
- HLA-DMA (major histocompatibility complex, class II, DM alpha)
- TAP1 (transporter 1, ATP binding cassette subfamily B member)
- IFIH1 (interferon induced with helicase C domain 1)
- PRKD2 (protein kinase D2)
- POLR1H (RNA polymerase I subunit H)
- PSORS1C1 (psoriasis susceptibility 1 candidate 1)
- LY6G5B (lymphocyte antigen 6 family member G5B)
- LMO7 (LIM domain 7)
- TRIM31 (tripartite motif containing 31)
- TYK2 (tyrosine kinase 2)
- PSMB8 (proteasome 20S subunit beta 8)
- MEG3 (maternally expressed 3)
- TRIM40 (tripartite motif containing 40)
- LY6G6F (lymphocyte antigen 6 family member G6F)
- OR5V1 (olfactory receptor family 5 subfamily V member 1)
- HLA-E (major histocompatibility complex, class I, E)
- AIF1 (allograft inflammatory factor 1)
- PPP1R18 (protein phosphatase 1 regulatory subunit 18)
- SMARCE1 (SWI/SNF related BAF chromatin remodeling complex subunit E1)
- HLA-DPB1 (major histocompatibility complex, class II, DP beta 1)
- OR2H1 (olfactory receptor family 2 subfamily H member 1)
- IL10 (interleukin 10)
- HLA-DPB2 (major histocompatibility complex, class II, DP beta 2 (pseudogene))
- H3C10 (H3 clustered histone 10)
- TH (tyrosine hydroxylase)
- HLA-J (major histocompatibility complex, class I, J (pseudogene))
- EFR3B (EFR3 homolog B)
- LOC399716
- SKAP2 (src kinase associated phosphoprotein 2)
- HLA-DOA (major histocompatibility complex, class II, DO alpha)
- MADCAM1 (mucosal vascular addressin cell adhesion molecule 1)
- RING1 (ring finger protein 1)
- HLA-DPA1 (major histocompatibility complex, class II, DP alpha 1)
- DLL1 (delta like canonical Notch ligand 1)
- GAB3 (GRB2 associated binding protein 3)
- NUPR1 (nuclear protein 1, transcriptional regulator)
- CD226 (CD226 molecule)
- COL1A2 (collagen type I alpha 2 chain)
- LY6G5C (lymphocyte antigen 6 family member G5C)
- POU5F1 (POU class 5 homeobox 1)
- MAS1L (MAS1 proto-oncogene like, G protein-coupled receptor)
- COBL (cordon-bleu WH2 repeat protein)
- ZNF311 (zinc finger protein 311)
- H2BC15 (H2B clustered histone 15)
- ZNF438 (zinc finger protein 438)
- UBASH3A (ubiquitin associated and SH3 domain containing A)
- PRKCQ (protein kinase C theta)
- IGF2-AS (IGF2 antisense RNA)
- IGF2 (insulin like growth factor 2)
- INS (insulin)
- C1QTNF6 (C1q and TNF related 6)
- RASGRP1 (RAS guanyl releasing protein 1)
- UMOD (uromodulin)
- PGM1 (phosphoglucomutase 1)
- TNFRSF11B (TNF receptor superfamily member 11b)
- JAZF1 (JAZF zinc finger 1)
- IL2 (interleukin 2)
- DNAH2 (dynein axonemal heavy chain 2)
- FOSL2 (FOS like 2, AP-1 transcription factor subunit)
- HPSE2 (heparanase 2 (inactive))
- BACH2 (BACH transcriptional regulator 2)
- ZPBP2 (zona pellucida binding protein 2)
- KCNK2 (potassium two pore domain channel subfamily K member 2)
- LPAR3 (lysophosphatidic acid receptor 3)
- IL2RB (interleukin 2 receptor subunit beta)
- FGF4 (fibroblast growth factor 4)
- TNP2 (transition protein 2)
- GLIS3 (GLIS family zinc finger 3)
- NCOA1 (nuclear receptor coactivator 1)
- LONRF2 (LON peptidase N-terminal domain and ring finger 2)
- IL25 (interleukin 25)
- ADAD1 (adenosine deaminase domain containing 1)
- IL7R (interleukin 7 receptor)
- CAPSL (calcyphosine like)
